# pyrimidine nucleotide biosynthetic process

Organism: Danio rerio
Source: Gene Ontology annotations
Aspect: biological process
Evidence codes: IEA electronic annotation

The chemical reactions and pathways resulting in the formation of a pyrimidine nucleotide, a compound consisting of nucleoside (a pyrimidine base linked to a deoxyribose or ribose sugar) esterified with a phosphate group at either the 3' or 5'-hydroxyl group of the sugar.

Genes annotated directly: involved in, IEA (4):
umps ctps1b cmpk1 ctps1a

Further genes annotated to more specific terms (20):
ak9, cad, cdadc1, cmpk2, dtymk, nme2a, nme2b.1, nme3, nme4, nme5, nme6, nme7, nme9, si:ch211-243j20.2, uck1, uck2a, uck2b, uckl1a, uckl1b, upp1

Identifier: GO:0006221
Synonyms: pyrimidine nucleotide anabolism; pyrimidine nucleotide biosynthesis; pyrimidine nucleotide formation; pyrimidine nucleotide synthesis
Parent terms: is a pyrimidine nucleotide metabolic process; is a nucleotide biosynthetic process; is a pyrimidine-containing compound biosynthetic process
Child terms with annotated genes: pyrimidine ribonucleotide biosynthetic process (21); pyrimidine deoxyribonucleotide biosynthetic process (4); pyrimidine nucleotide salvage (8)
